# Jade1

Organism: Mus musculus
Source: miEAA, miRTarBase mature

microRNAs (3):
mmu-miR-410-3p mmu-miR-344d-3p mmu-miR-344e-3p
